# PMC4808020-oncotarget-07-0593-s005.xls-Gene Candidates-Number Of Up-Regulated Genes Compared To Normal Human Astrocytes Or Normal Brain Tissue

Organism: Homo sapiens
Source: Enrichr library Rummagene signatures
Set type: gene sets mined from supplementary tables of open-access papers
Resource: https://rummagene.com/

Labelled up (29):
- SLC6A8 (solute carrier family 6 member 8)
- EMP1 (epithelial membrane protein 1)
- CHCHD3 (coiled-coil-helix-coiled-coil-helix domain containing 3)
- CD9 (CD9 molecule)
- TMEM158 (transmembrane protein 158)
- SYPL1 (synaptophysin like 1)
- TMEM255A (transmembrane protein 255A)
- PMP22 (peripheral myelin protein 22)
- CTDNEP1 (CTD nuclear envelope phosphatase 1)
- CRYAB (crystallin alpha B)
- IL13RA2 (interleukin 13 receptor subunit alpha 2)
- RAB5IF (RAB5 interacting factor)
- TFRC (transferrin receptor)
- PTPRZ1 (protein tyrosine phosphatase receptor type Z1)
- CA9 (carbonic anhydrase 9)
- LYPLA1 (lysophospholipase 1)
- PLP2 (proteolipid protein 2)
- LAMP2 (lysosome associated membrane protein 2)
- LYSET (lysosomal enzyme trafficking factor)
- HMOX1 (heme oxygenase 1)
- ESPL1 (extra spindle pole bodies like 1, separase)
- CHIC2 (cysteine rich hydrophobic domain 2)
- SGCE (sarcoglycan epsilon)
- EDNRB (endothelin receptor type B)
- HILPDA (hypoxia inducible lipid droplet associated)
- RRM2 (ribonucleotide reductase regulatory subunit M2)
- HLA-DRA (major histocompatibility complex, class II, DR alpha)
- MELK (maternal embryonic leucine zipper kinase)
- GPSM2 (G protein signaling modulator 2)

Study: PMC4808020
